Organism: Homo sapiens
Source: miEAA, HMDD precursor

microRNAs (13):
- hsa-let-7a-5p
- hsa-let-7b
- hsa-let-7d
- hsa-mir-146a
- hsa-mir-155
- hsa-mir-15a
- hsa-mir-17
- hsa-mir-23a
- hsa-mir-29a
- hsa-mir-320a
- hsa-mir-423
- hsa-mir-4480
- hsa-mir-93

microRNA set: Macular Degeneration
